L-valine biosynthetic process
Candida dubliniensis CD36, Gene Ontology annotations

The chemical reactions and pathways resulting in the formation of valine, 2-amino-3-methylbutanoic acid.

Identifier: GO:0009099
Synonyms: valine anabolism; valine biosynthesis; valine formation; valine synthesis
Parent terms: is a pyruvate family amino acid biosynthetic process; is a branched-chain amino acid biosynthetic process
Aspect: biological process
Evidence codes: IEA electronic annotation

Genes annotated directly (3):
- ILV3 (dihydroxy-acid dehydratase): acts upstream of or within, IEA
- ILV2 (acetolactate synthase catalytic subunit): acts upstream of or within, IEA
- BAT21 (branched-chain-amino-acid transaminase): acts upstream of or within, IEA
